Organism: Gallus gallus
Source: Gene Ontology annotations
Aspect: biological process
Evidence codes: IBA biological aspect of ancestor; IEA electronic annotation; ISS sequence or structural similarity

Genes annotated directly (3):
- A0A8V0YYX9: involved in, IBA
- BCL2 (BCL2 apoptosis regulator): involved in, ISS; IEA
- SLC25A6 (solute carrier family 25 member 6): involved in, IBA

Genes annotated directly: involved in, IEA (5):
- BAK1 (BCL2 antagonist/killer 1)
- BCL2L1 (BCL2 like 1)
- BNIP3 (BCL2 interacting protein 3)
- PPIF (peptidylprolyl isomerase F)
- SPG7 (SPG7, paraplegin matrix AAA peptidase subunit)

Further genes annotated to more specific terms (14):
ACAA2, ATF2, BLOC1S2, CKMT1B, HIP1R, LRRK2, MUL1, NAIF1, RHOT1, RHOT2, SLC35F6, THEM4, TMEM14A, VDAC2

GO term: regulation of mitochondrial membrane permeability
Any process that modulates the frequency, rate or extent of the passage or uptake of molecules by the mitochondrial membrane.
Identifier: GO:0046902
Synonyms: regulation of transport across mitochondrial membrane
Parent terms: is a regulation of membrane permeability
Child terms with annotated genes: positive regulation of mitochondrial membrane permeability (10); negative regulation of mitochondrial membrane permeability (5); regulation of mitochondrial outer membrane permeabilization involved in apoptotic signaling pathway (8); regulation of mitochondrial membrane permeability involved in apoptotic process (9); regulation of mitochondrial membrane permeability involved in programmed necrotic cell death (1)
